# TG(18:1(11Z)/18:1(11Z)/18:3(6Z,9Z,12Z))

Organism: Homo sapiens
Source: Harmonizome dataset HMDB Metabolites of Enzymes
Set type: metabolite
Association: protein-metabolite associations by manual literature curation
Measurement: association by literature curation

Genes (34):
- APOA5 (apolipoprotein A5)
- PNLIP (pancreatic lipase)
- CPT1B (carnitine palmitoyltransferase 1B)
- APOA4 (apolipoprotein A4)
- PNLIPRP1 (pancreatic lipase related protein 1)
- LIPC (lipase C, hepatic type)
- P4HB (prolyl 4-hydroxylase subunit beta)
- PNLIPRP2 (pancreatic lipase related protein 2 (gene/pseudogene))
- SLC27A1 (solute carrier family 27 member 1)
- CPT1A (carnitine palmitoyltransferase 1A)
- PNPLA4 (patatin like domain 4, phospholipase and triacylglycerol lipase)
- CPT2 (carnitine palmitoyltransferase 2)
- MGLL (monoglyceride lipase)
- APOE (apolipoprotein E)
- MOGAT3 (monoacylglycerol O-acyltransferase 3)
- APOC3 (apolipoprotein C3)
- APOA1 (apolipoprotein A1)
- CD36 (CD36 molecule (CD36 blood group))
- PLB1 (phospholipase B1)
- MOGAT2 (monoacylglycerol O-acyltransferase 2)
- LIPG (lipase G, endothelial type)
- PNPLA3 (patatin like domain 3, 1-acylglycerol-3-phosphate O-acyltransferase)
- DGAT2 (diacylglycerol O-acyltransferase 2)
- DGAT1 (diacylglycerol O-acyltransferase 1)
- LPL (lipoprotein lipase)
- APOB (apolipoprotein B)
- MOGAT1 (monoacylglycerol O-acyltransferase 1)
- CETP (cholesteryl ester transfer protein)
- CES1 (carboxylesterase 1)
- LIPE (lipase E, hormone sensitive type)
- LIPA (lipase A, lysosomal acid type)
- CEL (carboxyl ester lipase)
- MTTP (microsomal triglyceride transfer protein)
- LIPF (lipase F, gastric type)

Link: http://www.hmdb.ca/metabolites/HMDB49268
